Organism: Homo sapiens
Source: ChEA3 tissue library, prostate
Content: genes co-expressed with the factor in samples of this tissue

Co-expressed genes (300):
ADGRL1, ABCD1, CHCHD10, GNAZ, PAK4, MSL3B, NDUFB10, LRFN1, SEPTIN5, MLLT1, GAMT, MLST8, CPT1A, ZBTB45, TTLL12, CBX8, GRK1, CHERP, MAGEF1, RAB3A, TTYH2, GSC, RNF208, PIERCE1, ALOX15,
H2AX, PIK3R2, RTL8A, TNPO2, NUDT19, PPDPF, EEF1A2, SLC25A10, ATP13A1, RTN4RL2, REPIN1, WIZ, CCDC124, CAMKK1, FARSA, EPS15L1, GATAD2A, SMARCA4, CCDC106, EEFSEC, NETO1, FOXRED2, ATP4B, CSAG3, CHRNA4,
CCDC177, NOA1, SEPTIN3, POLR3H, NSF, MBLAC2, RAB1B, PRR36, CTBP2P2, NDUFAF3, DDRGK1, C9orf43, DIRAS1, SND1, POM121, AKT1S1, POLRMTP1, NPRL3, CBS, GSE1, ODAD3, TMEM63C, SYNE4, MRPS34, ERI2,
DEAF1, LINGO3, NONO, ABCA2, STXBP5L, GTF2E1, NR2F6, TIMM8A, NALF2, PLPPR2, AADAT, ATF5, EN2, SOX12, PPAN, ABCF3, MAST3, PODXL2, LHX2, ELAVL1, CEP131, GCSH, RHBDD3, MYADML2, PCYOX1L,
TBKBP1, MCRIP2, EIF4G1, METTL26, TUT1, UBE2O, MPP2, FAM50A, YIF1B, CSAG1, EPPK1, DYRK1B, RBBP8NL, DGKQ, SRM, CHMP2A, FSCN2, LARP1, PRELID1, PRR7, PNMA3, RRS1, NIPSNAP1, B4GALNT4, NRSN2,
RASSF3, LMX1B, CLDND2, LRRC58, SOX8, RPS17, TLE6, TAF15, COL26A1, FECH, PAICS, CBX2, MIF, ACY1, KDM6A, HSD11B2, P3H4, PNMA6A, MAGED1, CYP2C18, PDXP, HOXC6, HOXB13, ASPHD1, RP11-555K2.2,
SCAND1, WNT10B, RPL9P29, ATPAF2, SCAMP4, EPB41L4B, PNPO, ARVCF, RBM15B, MIMS2, RPP40, PRKACB, SMIM45, PRRC2A, CCDC78, NAA38, GATA2, CLUH, CCDC86, R3HDM1, AP002414.1, PLXNB3, MID1IP1, SPTBN5, MMP15,
MAGEA2, ZBTB42, SLC26A1, MED26, PPFIA3, ZNF358, HIRIP3, RP11-350O14.18, SNRPD3, SNRPN, PABPC1, RGS9BP, NUDT16L2P, CSAG4, FBXW9, APBA2, HNRNPUL2-BSCL2, MCAT, FRAT2, ZIC2, CYB561, FAM174C, C20orf96, ATP5PF, THEM6,
BTBD2, ABCB6, PRKD1, IQANK1, ATIC, TANC1, HGH1, RAB26, BORCS8-MEF2B, KRI1, RP11-467L19.11, RNF224, SMKR1, GTF2H2C, ECH1, EVI5L, PES1, MAGEA6, DNAJC11, TMEM161A, PACSIN1, SLC43A1, MRPS26, RAD23B, GALR3,
TBCD, GTF2F1, OSBP, GTF2H2, POM121C, CUL4B, SLC39A3, TOP1, AMER1, CLPP, MAGEA3, FGFRL1, MRPL12, LDHD, SLC25A11, RPL22L1, MAGEE1, POLQ, MME, CABLES2, SPATA2, GAGE13, DLG3, BHLHA15, IL17D,
LPCAT3, UBQLN2, YWHAE, AIDA, CBX6, HPR, PRDX2, PYCR1, GCAT, ATP6V0E2, PDX1, ZNF467, AIFM1, MKS1, TKFC, HAGHL, CKB, SLC34A3, TNFSF13, LRP3, ZNF511, STK32C, FAM162A, GRINA, PRUNE2,
PDHX, FADS2, INTS13, NDUFB4, TXNL4A, HCFC1, OXLD1, LONP1, FNDC10, POLD2, LIMCH1, EXOC3L1, PRKCD, FBXL17, APLP1, ISOC2, ACO2, FLYWCH2, CYP2C19, CA5BP1, C16orf96, EID1, GPI, TBC1D9B, GARIN5A

Transcription factor: TBX1 (T-box transcription factor 1)
